# UGAGGAG

Organism: Homo sapiens
Source: miEAA, miRBase Seed family mature

microRNAs (2):
- hsa-miR-6858-5p
- hsa-miR-4689
